# presynapse assembly

Organism: Homo sapiens
Source: miEAA, miRPathDB GO Biological process mature

microRNAs (5):
hsa-miR-153-3p hsa-miR-200c-3p hsa-miR-3201 hsa-miR-429 hsa-miR-4791
